hsa-miR-663a
Homo sapiens, Enrichr library miRTarBase 2017

Set type: experimentally supported targets of a microRNA
Resource: http://mirtarbase.mbc.nctu.edu.tw/

Genes (144):
- ABL1 (ABL proto-oncogene 1, non-receptor tyrosine kinase)
- AFG1L (AFG1 like ATPase)
- AKT1S1 (AKT1 substrate 1)
- ANKRD52 (ankyrin repeat domain 52)
- AP5Z1 (adaptor related protein complex 5 subunit zeta 1)
- APC (APC regulator of Wnt signaling pathway)
- ARHGAP31 (Rho GTPase activating protein 31)
- ARHGAP39 (Rho GTPase activating protein 39)
- ARHGDIA (Rho GDP dissociation inhibitor alpha)
- ARL8A (ARF like GTPase 8A)
- ASB6 (ankyrin repeat and SOCS box containing 6)
- ATL2 (atlastin GTPase 2)
- BARHL1 (BarH like homeobox 1)
- C10orf95 (chromosome 10 open reading frame 95)
- C3orf36 (chromosome 3 putative open reading frame 36)
- CALR (calreticulin)
- CDH7 (cadherin 7)
- CDK1 (cyclin dependent kinase 1)
- CDKN1A (cyclin dependent kinase inhibitor 1A)
- CEBPB (CCAAT enhancer binding protein beta)
- CENPO (centromere protein O)
- CLCN7 (Cl-/H+ antiporter 7)
- CSK (C-terminal Src kinase)
- CTDNEP1 (CTD nuclear envelope phosphatase 1)
- CTTN (cortactin)
- CXCR4 (C-X-C motif chemokine receptor 4)
- CYTH2 (cytohesin 2)
- DDI2 (DDI proteasomal shuttling factor 2)
- DHTKD1 (dehydrogenase E1 and transketolase domain containing 1)
- DPF1 (double PHD fingers 1)
- DUSP14 (dual specificity phosphatase 14)
- EEF1A2 (eukaryotic translation elongation factor 1 alpha 2)
- EVI5L (ecotropic viral integration site 5 like)
- FOSB (FosB proto-oncogene, AP-1 transcription factor subunit)
- FSCN1 (fascin actin-bundling protein 1)
- FXN (frataxin)
- GATAD2A (GATA zinc finger domain containing 2A)
- GIGYF1 (GRB10 interacting GYF protein 1)
- GMDS (GDP-mannose 4,6-dehydratase)
- GNAI2 (G protein subunit alpha i2)
- GPR20 (G protein-coupled receptor 20)
- GRB2 (growth factor receptor bound protein 2)
- H2AX (H2A.X variant histone)
- HEXA (hexosaminidase subunit alpha)
- HOXB8 (homeobox B8)
- HRAS (HRas proto-oncogene, GTPase)
- HRNR (hornerin)
- HSPG2 (heparan sulfate proteoglycan 2)
- IDE (insulin degrading enzyme)
- INO80E (INO80 complex subunit E)
- JADE2 (jade family PHD finger 2)
- JUNB (JunB proto-oncogene, AP-1 transcription factor subunit)
- JUND (JunD proto-oncogene, AP-1 transcription factor subunit)
- KHSRP (KH-type splicing regulatory protein)
- KLF4 (KLF transcription factor 4)
- KLLN (killin, p53 regulated DNA replication inhibitor)
- LHFPL3 (LHFPL tetraspan subfamily member 3)
- MAFK (MAF bZIP transcription factor K)
- MARVELD1 (MARVEL domain containing 1)
- MICAL2 (microtubule associated monooxygenase, calponin and LIM domain containing 2)
- MNT (MAX network transcriptional repressor)
- MRPL44 (mitochondrial ribosomal protein L44)
- MTSS2 (MTSS I-BAR domain containing 2)
- MYADM (myeloid associated differentiation marker)
- MYL9 (myosin light chain 9)
- NACC1 (nucleus accumbens associated 1)
- NAV2 (neuron navigator 2)
- NEUROD2 (neuronal differentiation 2)
- NKRF (NFKB repressing factor)
- NKX2-5 (NK2 homeobox 5)
- NPW (neuropeptide W)
- NRGN (neurogranin)
- OTUB1 (OTU deubiquitinase, ubiquitin aldehyde binding 1)
- PACSIN1 (protein kinase C and casein kinase substrate in neurons 1)
- PBX2 (PBX homeobox 2)
- PCGF3 (polycomb group ring finger 3)
- PCSK4 (proprotein convertase subtilisin/kexin type 4)
- PDE4C (phosphodiesterase 4C)
- PDRG1 (p53 and DNA damage regulated 1)
- PDZD4 (PDZ domain containing 4)
- PEX26 (peroxisomal biogenesis factor 26)
- PGAP1 (post-GPI attachment to proteins inositol deacylase 1)
- PIAS4 (protein inhibitor of activated STAT 4)
- PIK3CD (phosphatidylinositol-4,5-bisphosphate 3-kinase catalytic subunit delta)
- PLOD3 (procollagen-lysine,2-oxoglutarate 5-dioxygenase 3)
- POFUT2 (protein O-fucosyltransferase 2)
- POGLUT3 (protein O-glucosyltransferase 3)
- POU3F1 (POU class 3 homeobox 1)
- PRSS22 (serine protease 22)
- PRX (periaxin)
- PSMG1 (proteasome assembly chaperone 1)
- PTCHD1 (patched domain containing 1)
- PTGR2 (prostaglandin reductase 2)
- RAB11B (RAB11B, member RAS oncogene family)
- RESF1 (retroelement silencing factor 1)
- RGS5 (regulator of G protein signaling 5)
- RHOB (ras homolog family member B)
- RPL28 (ribosomal protein L28)
- RTN4R (reticulon 4 receptor)
- SACK1H (scaffolding CK1 anchoring protein H)
- SBF1 (SET binding factor 1)
- SBK1 (SH3 domain binding kinase 1)
- SCAMP4 (secretory carrier membrane protein 4)
- SDF4 (stromal cell derived factor 4)
- SEMA3F (semaphorin 3F)
- SFN (stratifin)
- SIGLEC12 (sialic acid binding Ig like lectin 12)
- SIPA1 (signal-induced proliferation-associated 1)
- SKI (SKI proto-oncogene)
- SLC10A7 (solute carrier family 10 member 7)
- SLC1A2 (solute carrier family 1 member 2)
- SLC2A4RG (SLC2A4 regulator)
- SLC47A1 (solute carrier family 47 member 1)
- SLC7A5 (solute carrier family 7 member 5)
- SPRING1 (SREBF pathway regulator in golgi 1)
- SPRY4 (sprouty RTK signaling antagonist 4)
- SRCIN1 (SRC kinase signaling inhibitor 1)
- STMN3 (stathmin 3)
- SYNGR1 (synaptogyrin 1)
- TACC3 (transforming acidic coiled-coil containing protein 3)
- TCEAL1 (transcription elongation factor A like 1)
- TGFB1 (transforming growth factor beta 1)
- THBS2 (thrombospondin 2)
- THSD4 (thrombospondin type 1 domain containing 4)
- TOMM40 (translocase of outer mitochondrial membrane 40)
- TOR4A (torsin family 4 member A)
- TP53 (tumor protein p53)
- TRIM59 (tripartite motif containing 59)
- UNC13A (unc-13 homolog A)
- UNK (unk zinc finger)
- VASP (vasodilator stimulated phosphoprotein)
- VAV3 (vav guanine nucleotide exchange factor 3)
- VGF (VGF nerve growth factor inducible)
- VPS18 (VPS18 core subunit of CORVET and HOPS complexes)
- VPS8 (VPS8 subunit of CORVET complex)
- WBP2 (WW domain binding protein 2)
- XPO6 (exportin 6)
- ZCCHC3 (zinc finger CCHC-type containing 3)
- ZNF154 (zinc finger protein 154)
- ZNF385A (zinc finger protein 385A)
- ZNF451 (zinc finger protein 451)
- ZNF516 (zinc finger protein 516)
- ZNF556 (zinc finger protein 556)
- ZNF787 (zinc finger protein 787)
